Factor: ZNF592 (zinc finger protein 592)
Species: Homo sapiens
Database: GTRD 20.06
Method: at least one ChIP-seq meta-cluster of the factor in the promoter, -1000 to +100 bp from the transcription start site

Bound genes (2095):
IL1R1, E2F6, UTP11, PUS1, ARHGEF5, ACSF3, KMT2C, GFM1, N4BP2, DEAF1, VPS36, ALDH1A2, USP14, KHSRP, DLGAP4, TP53, ENSG00000236519, RGCC, HMOX2, RNU7-27P, SLC12A2-DT, LOC107984643, ODR4, ENSG00000258446, C1orf159,
CCDC174, APPL2, SRSF4, POGK, PSME2P3, STK25, LHX6, PPEF1, DNAJA2-DT, ETV2, IGDCC4, STUB1, ANKRD65, IL5, DEF8, EMC1, GOSR2, PCBP1-AS1, FOXRED2, DHX40, ACACA, NUP98, RHOG, ZNF598, PLLP,
IKBKB-DT, ARMC7, IL4I1, CPQ, KRT7-AS, TMEM184A, ENSG00000258186, CCDC183, ATMIN, HNRNPA0, SLC17A5, CCDC106, ENSG00000280217, PTRH2, SRRM2, CAPN7, PYCR2, PBX3, NR0B2, TOM1L2, DNLZ, TCTN1, DHRS13, ZNF746, HMBOX1,
LOC101929756, XPO7, LAMB3, UBTD1, CCDC8, PRKCQ, HILPDA, RNU6-194P, ENSG00000187172, SEH1L, SHF, AC024361.3, NCOA3, RPS20, SAMD9L, KDM3A, COMTD1, ENSG00000226212, DPP9, LOC124905119, SMAD2, C8orf44, EXD3, GAPDHP16, SLC5A3,
PCBP4, IFI16, IRX2, IRF2BP2, WT1, LACC1, STOML1, HNRNPU, RNU6-1, GSN, AC073957.1, TSSK6, VILL, ENSG00000258674, SLC3A2, KLF6, YTHDF1, DERL2, TMEM161B, CWC25, ACCS, B3GAT3, L3HYPDH, AC008763.1, SPTSSB,
MRPL22, PINK1, VDR, CUL4B, ATP8B1-AS1, CASC3, AIMP2, NME1, GLS2, CLCN7, ENSG00000259685, FBXO31, CYTOR, ZKSCAN2-DT, WIPF2, GPR180, GPCPD1, IMPA2, LPXN, TRA2B, ENSG00000231468, ELOVL5, FAM124B, LRRC56, ZNF331,
STXBP2, GOPC, TIPE1, AL132711.1, TANGO6, RAB4A-AS1, CXCL11, ADCK2, DUS1L, ENSG00000250535, RN7SKP119, DRC4, LOC124900476, GPR176, VCPIP1, GRK4, SLC7A6OS, PARP12, NARF-AS2, HES1, NCOA4, NR6A1, CSNK1D, DDX11L2, GNPTAB,
MID1IP1, RBM26, CAP1, NBPF11, MGAT1, TMED1, SLC7A7, CHD9, CLDN4, USP10, FIRRE, CCDC83, RENBP, LINC02863, ACADM, SLC44A1, PDE4A, ALG5, VSIG10L, CSRP1, SYT5, ARF4, TUBB2A, PITX1, CDKL3,
CISD3, ATP5MF-PTCD1, SEC24B, CHD7, SNAPC4, SUMO2, JMJD6, ZC3H7A, JKAMP, UBE2G2, RPS13, AC007881.3, TSPAN14, ENSG00000120341, TMEM80, ENSG00000280426, APMAP, NGLY1, SERPINB6, GGACT, LOC124900372, C11orf58, HSP90AA1, SLC2A9, KATNA1,
NFIA, NOS3, AC004839.2, PLCB2, ZNF644, CCDC122, IL6, CC2D1A, ATF7IP2, ICAM1, TSNARE1, TULP2, ENSG00000257252, NAA80, PPAN, AL596094.1, ENSG00000224157, PRAF2, TRIM59, MC1R, CHST10, TRIM33, AF111167.1, MIR5696, PIP4K2A,
ZNF580, PHF20, NOTUM, PRICKLE3, RP9P, LIX1L-AS1, AP3S1, NKX3-2, SLC9A3-OT1, WDR74, MARVELD1, USP32, SUPT5H, CRAT, TONSL, KMT5B, ENSG00000257135, VPS16, ENSG00000235549, GTF3C3, ANKRD54, UBE2V1, AL008718.2, PNPLA6, ZMIZ2,
CAB39L, TARBP2, WNT2B, CBLN3, RNH1, AC003101.2, R3HDM2-DT, PAXIP1, RNU5B-1, RHOBTB3, CARD8, LOC646012, ING4, UTP14A, SHROOM1, FAM217B, RFC1, PRCC, ABHD14A-ACY1, RAD9B, NIBAN2, ENSG00000124224, SEPHS2, RAB4A, CFLAR,
MIR4727, PPFIA4, MAPRE2, SEL1L, EZR, SDHC, PROKR1, RSRP1, ICAM2, TBCB, TULP3, FCSK, CTSF, DOK7, OSBPL8, HILPDA-AS1, SNX27, TFEB, AC093484.2, ARRDC4, PLXND1, RNVU1-2A, NPRL2, RPTOR, GGA2,
LNX1, GYPA, PTCD3, DHX8, POU2F2, C5orf15, NOM1, CSTF3, WDR76, JPT2, CALM2, CPEB4, AC134043.2, ANP32B, ATP2A2, C10orf88, ZGPAT, ENSG00000260498, RNU5F-1, ASCC2, CDCA3, CCDC136, SLC60A2, SRRM3, SART3,
DDX55, HMGB3P22, CTCFL, ZNRF2, ZNF398, AKAP10, UBE2D2, MAPK6, ARF1, CAPG, PTCD1, SCARB2, EEIG2, SLX9, NEK8, MTMR9LP, NAPEPLD, ARFGAP3, ENSG00000260493, ATF5, GNA13, ATP5F1B, HACD2, ENSG00000278400, NOSIP,
POLR3E, SNAI1, ALDH5A1, CYB561, RILP, BFAR, AL160313.1, GDI2, ALDOA, WDR26, ADAR, NDST2, FAM138E, ENSG00000253630, CSRP1-AS1, SLC2A1, LGALS8-AS1, DSCR9, RNVU1-32, SYCP2, LEMD3, ABCA3, PER3, TEX19, ENSG00000198948,
ARHGAP45, ZBTB38, SMURF2, AEBP2, C1orf198, PDE3B, TNFRSF10C, STRIP1, IDH2, FBXL19, SPDYC, PPA1, CPNE2, TRIM8, LETMD1, AC009133.2, PPP4R1, NDC1, SLC43A3, FARSA, EED, TMEM248, ENSG00000254427, MIER2, C9orf85,
NCAPD3, ENSG00000266302, TAF2, MIR4526, HMBS, ZNF48, C19orf38, ZSCAN5A, SLC7A8, MIR3188, PKNOX1, HEXIM1, TMED3, DNAAF5, ENSG00000263627, VPS26B, MRPS6, RPL31, CEP131, ENSG00000270024, TCFL5, NEK3, SLC35D4, ENSG00000154874, LINC00607,
RAPGEF1, TMEM165, KIAA1958, AAAS, LINC01623, PPM1A, IMMP2L, EMG1-1, FAM171A2, ACER3, TKT, RBM4, PEDS1, AC008572.1, OXSM, ENSG00000242244, TTLL4, DLG5, ENSG00000215006, NRF1, TSLIG1, RNF213, GTF2F2, PTPMT1, FAM174B,
ZKSCAN2, CFAP99, AP2S1, AC007834.1, SMPD3, SLC33A2, PDS5A, ENSG00000278045, MIR3939, THEM6, ENSG00000254027, PPM1L, SNORA74B, ATG13, SIAH1, AC026401.2, RPS26, AC023509.3, MTHFR, ZNF566, SURF6, DRAP1, SMARCC2, CRK, MGA,
TRMO, PRKCQ-AS1, VARS1, NME6, AHCTF1, FAM24B, ENSG00000255517, PPP1R12C, ARL4A, LINC01547, TRG-AS1, ENSG00000272762, RAD51C, ULK3, PRKCSH, BTNL9, SLCO4A1, ENSG00000227398, UQCRH, RNF4, FTSJ3, PTDSS2, FABP5P3, BCAS4, MIR6508,
ATP9B, LDLRAD4, TUBGCP3, TCEA2, ENSG00000283657, CERS6, MAPT, MIR4789, ACSM3, PSD4, MIS12, HDHD5-AS1, FER1L4, VPS13D, PEX14, MAPKAPK5-AS1, DUSP14, JOSD1, TXNRD1, VDAC2, INVS, RCE1, ZNF384, CXCL16, ATG16L2,
SPAG4, ZMYND8, SURF4, ZNF12, SPOPL, LOC105370532, LOC124904890, ZNF668, IL34, KSR1, AGPAT3, ENSG00000250644, MAPK1, NEU4, AFF4, RPS9P3, ENSG00000230530, PPP1R3D, AP1G1, HLTF, DUSP28, CBX7, SETD2, RHEB, ENSG00000271616,
ACSL3, PGGHG, MAP1LC3B, DMAC2L, UBE2D3, ABCC5, GATAD2A, ARHGDIA, KCNC3, PLEKHG2, CRYBG2, SLC34A1, SLC9A5, LRFN4, ENSG00000273184, PRKACA, INTS4, ENSG00000273154, ALKBH2, ABCC3, ESD, DDX51, CAB39, FEN1, PER1,
TRAF4, SLC2A4, TEDC1, ADK, DCTPP1, GRK6, TSNAXIP1, ANKRD52, SEC14L1, SLC39A13, ODAD3, SP1, ENSG00000266932, CTBP1-DT, ANKRD36B, GFY, SOD2, GLG1, NFE2L3, CEP350, UBE2F, CCS, PHF19, MAP7, ROM1,
HMGN1, TACC1, AC233992.3, CDK20, KIAA2013, MELTF, TTC39A, ENSG00000257065, SH2B2, CCND1, ENSG00000145979, RNVU1-27, RRP1, ZNF280C, CIC, AC002470.1, PPP2R2D, ENSG00000200084, WIZ, MIR4736, ENSG00000237854, LAGE3, ACTR3C, BMP1, EME1,
OXA1L, SSC4D, SNHG4, PUM2, UCP2, ENSG00000156273, ZNF581, TGIF2, RBBP8NL, TPM4, MIS18BP1, PRECSIT, GOLGA8A, UBXN8, HCG20, FBXO34-AS1, MIR4659B, LZTR1, MCRS1, KLHL17, REN, PCNX1, AC131235.3, POLR1B, MRTO4,
SYT12, POLG, DBP, SLC25A6, SYT17, NXT1, PITX1-AS1, TRNAU1AP, ZNF77, P2RX2, DEPDC7, COL9A2, ANXA11, WARS2-AS1, WRNIP1, ZMAT1, SUDS3, EIF2D, LOC124900275, STAU1, ZNF32, MAG, CAST, HOXB3, RPS27,
IQCH-AS1, ENSG00000249540, TASOR2, LTBR, SAYSD1, FN3K, RAD50, CFB, CTHRC1, HELZ, ZNF282, TMEM187, NELFE, ZFAND5, SH3BGR, ASPSCR1, AC136475.3, NFIB, EPDR1, TRAP1, VPS4A, PPP1R14B, CCDC6, ENSG00000163602, ALDH3B1,
ZNF155, ZFYVE1, ZNF496, TYSND1, MAPRE1, GPR176-DT, TMEM186, BCL9L, CACNA2D4, PRDM15, HOMER2, WDR89, LSM14A, Y_RNA, AC068580.1, TOMM34, DYNLT4, STX3, BEND6, AC008280.3, AC133919.2, AMN1, LDC1P, AKAP11, GIRGL,
FHL2, ENSG00000273270, KHNYN, R3HCC1, AC242426.2, NEK11, VAC14, BOD1, FAM234A, PIM3, ENSG00000181135, MRPL53, CENATAC, ENSG00000166984, UPF2, AL672277.1, HMGA1, TOLLIP, PFKFB3, BDP1, STN1, AGAP4, LRRC37A3, SBNO1, ENSG00000229582,
LRP5, SLC25A45, FXYD5, ENSG00000235944, DGUOK, ENSG00000232332, WDR83, ENSG00000255073, HMGB1, TSSC4, FKBP5, TMEM63B, ENSG00000233792, EZH1, CDRT15P3, TSPO, SMPD2, ENSG00000261514, LDHA, CLDN12, ENSG00000223745, LINC02577, ENSG00000258082, PPFIA3, FNBP4,
INSR, CEP68, ANKIB1, GPR160, KCTD10, RBM8A, BCAS3, AP003392.4, RERE, LOC124904795, RNF138, DEK, MEF2D, RHOBTB1, OXA1L-DT, AC004917.1, GPSM3, CENPA, MIA2, NORAD, RIOX2, TFAP2A, BCAT1, ENSG00000282508, C6orf62,
DNAJA1, RLIM, HM13-AS1, RNU6-1055P, TMEM44, ARHGAP22, NCOA6, ATP2B4, VMP1, EXD1, ENSG00000255835, ENSG00000280778, SYPL1, SNHG29, AP001432.1, RIOX1, TPR, SLC35F6, MTERF3, FZD6, ZNF747, NSFL1C, ENSG00000260537, ITGB4, SPINT2,
FAM76A, MAJIN, SFT2D2, WDR83OS, SEC1P, POLR3A, STC2, MMP11, PAXIP1-DT, GLOD5, ZNF8, ADSS2, MEX3C, ZNF250, ENSG00000272869, RBM17, S100Z, ENSG00000186152, ENSG00000264057, NRARP, ENSG00000267905, AC026471.5, LARP1, RAB7A, RNF145,
AL357033.3, COQ8A, CREM, AL451069.2, ENSG00000232756, STAT6, SEMA3C, SPHK1, MDN1, RPS11, RABGGTA, GCLM, NSD1, CASP7, ECHDC3, ENSG00000253669, LGALS8, SGPL1, PRDX3, SMARCD2, ENSG00000235200, MRPL52, METTL13, POM121C, STK40,
MACC1, ICE1, SRGAP1, LINC02709, ARHGEF10, TBCD, PDHB, Z99943.1, MORC2, PGBD2, AMOTL2, AL033528.2, PVT1, SMIM12, RASGRF1, CYLD, PEDS1-UBE2V1, EIF5A2, ITGAM, AL034548.1, EOLA2, KAT5, TCP10L, ENSG00000255326, ATP5MF,
VWA1, ACBD5, UBXN11, HIKESHI, CHCHD10, UFSP1, USF2, ZFP91, ADNP, C2orf42, PTPRS, ARV1, LHPP, CAPNS1, SHLD3, HS1BP3, GALNT7-DT, ARHGAP1, ENSG00000272146, FBXW4, ZFX-AS1, LRRC61, CLPX, H3-3B, LOC102723324,
MIR5684, ENSG00000239523, CST9, ENSG00000142539, ENSG00000225138, TNFRSF8, MPHOSPH6, AL109945.1, C10orf95-AS1, SNRNP70, ENSG00000272657, ABCA17P, CRAMP1, NUMA1, KIF2A, SSR3, NCOA5, RELT, DNAJC12, GTF3A, RNF223, CXCL3, MLXIP, GAB2, LOC105369147,
ENSG00000241146, VPS29, ENSG00000283299, C2CD2, TRIM59-IFT80, SLC39A14, ATP5PF, SEMA3B, GREB1, ENSG00000230555, ENSG00000255606, GLS, POLD1, LOC390332, IL13RA1, BCAP29, CIRBP, CDKN2C, TYW2, EBLN3P, DNA2, ENSG00000259899, TOMM40, PSMB6, CEBPB-AS1,
MCCC2, EOGT, ENSG00000234233, DNM2, TRIB3, TMEM14B, ALCAM, AC022509.4, SLC7A5, HISLA, ANO10, ARFRP1, UPF1, AL392046.1, PUF60, CAV1, LCA5L, ARL16, ENSG00000272933, TNFRSF1B, NKD2, GIT1, CDH1, TGFBR3, LASP1,
LOC124900421, RAD54B, NPL, CDK5, LINC01770, BCL7B, KANSL3, ESF1, LAMTOR1, SDC3, TTLL12, ORAI1, EOLA1-DT, PRKAB2, PIR, RHPN2, ELOVL2, PTP4A2, AC073896.4, PIH1D1, ENSG00000254680, MAX, ENSG00000250222, UGGT1, AC008738.1,
METTL2B, TBX6, DEF6, EHD1, BTBD19, PTDSS1, ASTE1, PLPBP, LNCATV, CMTM3, APOO, NDUFAF5, PIGL, TRAPPC8, DGAT2, AL356652.1, SAXO5, SUSD3, SLC12A2, FNIP2, KCNN4, MLPH, VTRNA1-2, XKR9, MYO3B-AS1,
TCERG1, NADK2, ENSG00000275515, SKAP1, SLC38A1, SUPV3L1, MAP2K2, FAM157A, METTL23, SNHG1, NOXA1, MEPCE, WARS2, FBXO42, IL10RA, LINC01732, ENSG00000280987, CCDC59, TOB1-AS1, TTC41P, POLE4, GNL3L, HEIH, PABPC4, ENSG00000257488,
CDK5RAP2, PRKAR1B-AS1, FBXL18, TXNIP, KIFC1, PTMA, DNAAF4-CCPG1, POLE2, TEX22, GOLGA5, TCF25, ENSG00000224493, ENSG00000238287, PTP4A1, B3GNT4, TNIP2, RPL12, ENSG00000269054, ENSG00000261304, ZNF276, ENSG00000232504, SETDB2, HNRNPL, WTAP, VPS37D,
LINC01962, ENSG00000273677, SNORD25, ARLN, ENSG00000282840, FBXO38, CISD2, HMCES, ENSG00000262633, AZIN1, TBX10, COA3, PSMB4, DIAPH1, WDR36, PGD, LINC02901, ADAP1, MMRN2, PC, LACTB2, KLC1, PCCB, RNA5SP236, ENSG00000228624,
KLHDC10, CCDC85C, CARMIL2, MAPK8, RNF38, HOXB6, B9D2, ZNF7, ENSG00000223398, YPEL3-DT, MDH1, NDUFA13, NFE2L1, MALSU1, NAGLU, 7SK, ZNF341, RPL13, ITGA3, TMBIM1, ENSG00000273269, SKA1, RHOH, SCAMP5, LOC102723831,
IRX3, ABCA5, ANKLE2, MPDU1, LRRC41, EVA1C, CATSPERG, MCRIP2, FAM222A, EML3, HJV, EXOC7, COL4A2, YBX1, LMCD1, AL731684.1, ENDOD1, VTI1B, RFFL, FANCL, ZNF226, PLXDC1, RPL10, ZFYVE27, ZNF248,
RPS6KA3, NANP, EOLA1, ZNF646, CP, SCAND3, LRSAM1, PRSS8, NUDT13, VTRNA1-3, KBTBD6-DT, EGLN2, ARHGEF6, WT1-AS, METTL26, ENSG00000279901, SNX9, AC242426.3, RIN3, PLSCR1, NR2F2, HADHB, PHB2, IBA57-DT, SGTA,
UBA5, TMEM40, FOXK2, LOC124904048, DGKZ, ASAP3, DYNC1LI2-DT, REV1, HCG18, AGL, CKLF, TMEM11-DT, ZNF609, ENSG00000174840, BRME1, PKN1, ENSG00000234494, OTUD4, RNU6-1219P, SLC6A6, SUPT16H, SNF8, MAPKAPK5, GCLC, C2,
AC245014.1, DHX29, PCBD2, POLR1A, UBE2G1, HARS2, FBXL5, EPM2A-DT, CTBP1, IFITM2, RRP36, PMS2, SNX18, SKIDA1, DYNC1LI2, AL357314.1, PPFIA1, ARHGAP25, RHNO1, XYLB, USP37, AC008443.4, ENSG00000272104, DDX23, KLHL6,
CYP2R1, STAR, GALNS, SFT2D3, IWS1, CD59, BPTF, TOB1, WASF2, MTNAP1, CTU2, MAPK3, ATG12, HDAC2, TRIM23, DIAPH1-AS1, SLC19A1, NTPCR, ADD2, VPS26C, CHD2, CCDC125, SZRD1, SRGAP3, CASTOR2,
ENSG00000272438, GNG4, TOMM20, ZNF513, SCAPER, PNMT, POLG-DT, RHBDD3, RNPC3, LINC01641, CFLAR-AS1, PIEZO1, SNX25, ADRM1, AL158152.2, MCL1, AL139286.2, OPLAH, AVPI1, BCL7C, TRMT10B, SEPTIN9, ELOVL2-AS1, C12orf76, ENSG00000240429,
SRSF5, TMEM131L, DYM, RAD9A, CCAR1, NUMBL, SDF4, TSLIG3B, ESYT2, FBXO34, DNAH10, PAFAH1B1, METTL5, ENSG00000237643, HCFC1, PPT1, WRAP53, ZBTB35, EIF3B, ATP2B1, ENSG00000248290, RNVU1-15, SNX5, DLD, RFX2,
COASY, ENSG00000229237, ODC1, RWDD3-DT, KRT7, RASIP1, MITF, ENSG00000228616, DIABLO, CHCHD1, EBAG9, AGO3, RHCE, SH2D6, LOC124902453, DEUP1, ENSG00000253603, ERI1, ENSG00000235035, FRMD8, RAB8A, MMP24OS, ZNF341-AS1, PUM1, COCH,
ABHD14B, HNRNPF, MED16, RRP1B, AL136131.2, GMEB1, TRPC4AP, POLR3G, GAREM2, TRIM47, MXD1, SNORD26, EML4, AC104825.1, AHCYL2, BMP8B, SEC61A2, TBXAS1, NUFIP2, PCNX4, AC116021.1, TPRA1, LIN7B, NBPF12, STXBP5-AS1,
SLC7A5P1, PARVB, KLRG2, ZSCAN31, DNALI1, LOC101929566, ENSG00000255136, RNF130, HSF2BP, WSB1, SRRT, RNY1, RMI2, UBE2V2, TNFRSF10A-DT, ZNF566-AS1, IFRD2, ING5, ENSG00000280607, HSPG2, PYGM, PAICS, TMEM201, MIDN, H4C3,
GABPA, DENND1A, DLGAP4-AS1, SCARB1, RNU2-2, NUP210, TRPV2, ENSG00000240875, MAPK6-DT, COPS7A, CDIP1, TRIM45, C2orf92, C5AR2, MPDU1-AS1, PRKAR1B, LRP3, ZNRF1, MTMR10, ZGLP1, AP001267.4, THSD4, ZFX, WDSUB1, ENSG00000169084,
AC093512.1, SYNGR3, RHOT2, LSM10, AC006974.2, ATP2A3, AL590385.1, IFTAP, KCNAB1, CANT1, ZNF584, INF2, ZNF460, ENSG00000140650, NFIA-AS1, GPR107, ZSCAN5A-AS1, ERP29, IDH3B, ANGPTL6, HLF, EXO5, CCDC144A, TMEM183A, FAM32A,
TK2, AC009102.2, WNT10A, R3HDM2, DNAJA2, ENSG00000233871, AC245140.2, MIR4706, REEP3, TDP2, MIR4530, AC087664.1, NSUN5, TEAD3, AC078846.1, PLK3, CHST1, MAK16, SUCLA2, SACM1L, DDX11L10, ENSG00000234946, ENSG00000272888, FLNB, TMC6,
OPA1, AC026191.1, AP001107.5, DNAJC11, ATIC, ZNF510, NDUFA10, ENSG00000279799, POU6F1, CELF1, SCMH1-DT, HMG20A, MRPS21, KLHL21, RADIL, LOC124906209, SRXN1, NOC4L, AC136475.5, ADI1, MEIOB, BUB3, HEMK2, CHP1, RCC2,
ENSG00000253981, ROCK1P1, SETD4, TCAM1P, SLC60A2-DT, MIR451B, FAM50A, ENSG00000278962, LEMD2, ZFAND4, AL353708.1, AGPS, ITGAE, PCNX4-DT, NUDT4, LINC02777, UBE2F-SCLY, ZNF775, AC026691.1, HMX3, MIR6070, ENSG00000230185, AC121338.2, ANKRD50, CD22,
ZCCHC7, FABP5, PPP6R3, USP49, F2RL2, PEMT, LOC100419668, GCN1, LOC105372710, ZFYVE28, KLF11, DNAJA3, ENSG00000261886, TLE3, HNRNPH1, ATP7B, CFAP418, SNORD54, MYO1D, IL40, BRF1, ENSG00000255992, SRP19, ANTKMT, PLSCR3,
KLF10, SLC25A10, TIMM50, UBAC1, PDIA5, CHMP4B, PECAM1, NOP14, MADD, HDHD5, ASPH, SAMSN1-AS1, MGME1, PRANCR, OLMALINC, AP003068.3, USP11, NUTM2A-AS1, ZNF8-ERVK3-1, NUDCD2, WEE1, FSCN1, WWP2, NRDE2, AC104653.2,
ENSG00000269139, RHBDD1, AC095057.2, KNL1, PACSIN3, ATP5MC2, FAM53A, C15orf61, CERS4, PDCD6IPP2, UCP3, NYAP1, RWDD3, SMIM10, RORC, LTBP4, RAE1, SF3A2, MIR4492, MEST, EMG1, LIG1, BAIAP2L1, ENSG00000260274, ENSG00000273299,
LOC124902629, AC142472.1, ENSG00000255968, ENSG00000246877, ENSG00000279268, LINC01089, DEGS1, GPR3, TMEM268, AC104389.2, HIPK2, MSL3, PSMC5, ELOVL3, CHLSN, NECTIN2, RHOF, FADS1, RNF166, KRIT1, PLEKHA1, RIBC2, HM13-IT1, VCF1, IMPDH2,
DPP7, POLR2I, PRPF40B, PDF, ZFPM2, RMP64, EPHX2, AC137630.3, VPS9D1, MRPL27, KIAA0232, FAM78A, DHDDS, RGS10, ENSG00000258620, ENSG00000235494, ENSG00000228293, CNOT9, CNOT2, HMGXB3, ENSG00000229766, UBTF, IFI27, PREX1, RANBP2,
GNAS, RAB11A, PDS5B, ENSG00000278822, MAPK8IP3, CDK5RAP3, UQCRQ, KCNH1, MELTF-AS1, CLTB, OPN3, BUB1B, ZNF385A, LUC7L3, EEF2K, RC3H2, KNTC1, PRDM4, CDCA4, CFAP418-AS1, SMC3, LOC105376060, HADHA, TASOR, SLC26A4,
AC136475.7, ENGASE, MOB3A, ENSG00000260213, OSCP1, MIR4470, SERPINE1, PHLPP2, AC012065.1, NETO2, SMIM5, AC134682.1, C10orf88B, ZNF76, CPSF1, MALAT1, ZMYM4, KSR2, ENSG00000279742, DDX19B, MYBBP1A, OXSR1, EIF3L, PIWIL4, LOC124900449,
RALGDS, RNY4, TMC8, FOXD1, RNY3, MIR193A, CACTIN, SLC9D1, ARF6, ENSG00000227110, CCDC120, CARM1, HDGF, ENSG00000279397, ENSG00000166272, LRRC3-DT, PICK1, PANK4, ACBD4, POMT2, ALOXE3, PPAN-P2RY11, PPAT, RNU6-1160P, MRPL20,
BIRC5, MIR4766, FPGS, ENSG00000272916, TWNK, MIR153-1, SSPN-AS1, IKZF3, ENSG00000258072, USP22, ATP5F1A, SLC4A2, CILP2, ENSG00000266929, SBF2-AS1, MCRIP1, EEF1DP1, CSTF3-DT, ABCF3, LOC100132078, LOC107985535, AC004825.2, ZNF444, PRMT7, C11orf68,
SHLD1, LARP1B, NARF, LINC03016, IGF1R, LOC124900530, SPG11, CHMP3, RAMAC, FEM1A, ZDHHC8BP, CTSH, DNAAF4, UCKL1, EVI5, ANKRD28, G6PD, TBCK, STX1A, ST3GAL5, RF02164, HTATIP2, MAP4K4, CCDC88C, LINC00689,
ELOVL1, ENSG00000227589, ARFGEF2, RDH13, ZSWIM9, CARD8-AS1, STAU2, TEX30, REX1BD, FICD, RPL37, KLHL20, AC034102.3, RNU6-9, NAGA, EIF2AK1, BCKDK, ENSG00000254699, LSM11, HERC1, KLF13, CHML, BAG6, EGFLAM-AS4, ERP44,
ZNF280D, PXK, HLCS, LUC7L, GFUS, ENSG00000105889, MINCR, TELO2, GSTP1, AC022182.1, KDM3B, TMEM258, STK17A, DFFA, MIR3181, PNPT1, RNPC3-DT, GHET1, DCAKD, EOLA2-DT, OCIAD1, SRSF1, CDC16, TSSK3, LIMD1,
AGPAT5, COL6A4P1, RNF139-DT, ENSG00000279886, MARCHF10, RPH3AL, LEPROTL1, SCML2, ENSG00000260923, ADSS1, INTS9, KCTD21-AS1, AKR1A1, DST, MIRLET7IHG, LINC02159, DOCK1, CKLF-CMTM1, ENSG00000243280, INPP4A, RNF149, UROS, PPP1R3F, REPIN1, RANBP10,
ST3GAL2, TMEM144, MECR, FOXK1, VPS37B, DLGAP1-AS6, PROCA1, HFE, GTF3C4, HACD3, INTS1, ISLR2, LINC02985, NOC3L, RSRC2, SYF2, SEPTIN5, F11-AS1, PPP1CA, ENSG00000283117, ABHD17B, PHF8, SH3TC1, JUND, SNHG20,
CCDC137, GGT1, SIRT7, EEA1, CYC1, AL138760.1, IP6K1, RAB3IL1, ZMYND15, SBNO2, RIOK2, ANKRD53, ENSG00000260281, FADS2, DNPH1, RPL36P8, LINC01629, DENND6B, PXN, CNOT6, YPEL3, FBXL19-AS1, ENSG00000247199, RBM28, NME1-NME2,
RSAD1, C17orf58, WHRN, DEDD, UQCC1, PLEKHJ1, NT5C, S100A2, NUP62, ENSG00000277108, SCRIB, ENSG00000228043, CALCOCO1, MACROH2A1, EWSR1, AP001412.1, SNHG7, CCDC57, CAPZA2, CCDC88B, NAPSA, SSBP4, LOC105369167, SEC24C, SLCO2B1,
NDUFS3, PHACTR1, SIDT2, AC005523.1, NADK, KCTD5, CIAO3, BICD2, RYK, SLC2A1-DT, MYO18A, SRGAP2, CTSD, DHX58, LTO1, JADE1, THUMPD3, TXLNA, CYTH3, MRPL43, ZNF628, CISD1, WDPCP, AC051619.8, CFAP97,
PLEKHG4, ZNF408, MAZ, PTHLH, RNU1-108P, REXO1, AC010654.1, RPSAP31, EBNA1BP2, BTAF1, TARS1, PNPO, ENSG00000258741, CNTD1, LOC124903031, ENSG00000272679, CYB561D2, SLC29A1, L2HGDH, COPS6, PARK7, NMRAL1, DR1, CHID1, FAM174C,
PRELID3A, AL512625.2, NMT1, HMMR, FBXW5, CAPRIN1, TMEM11, PTPA, SH3GL1, TRAPPC13, LRRC8D, TBC1D31, SORBS1, KBTBD6, VMA21, ANKRD13A, PPIH, HSPA9, AC008406.3, TRIP6, ENSG00000197536, BTRC, ENSG00000265008, ECE1, MYH9,
ENSG00000231513, DDX50, CLPB, CNIH3, MVK, EIF4ENIF1, PROCR, IBA57, GRN, FCGR3A, FBXO30, HOXB-AS3, ABCC5-AS1, PPP4R2, RAB6A, PCIF1, MGLL, FAAP20, CAND1, SOX6, STARD9, PEAK1, SMG1P3, LOC124904642, EHF,
TTC13, REXO2, EMD, ENSG00000250762, HYAL3, TADA2A, HARS1, SMC1B, NAGK, ENSG00000236514, C8G, GCFC2, METTL25, FBXW11, F2RL3, SYT8, SREBF1, MRPL33, CTNNBL1, TRIM39, ENSG00000229282, DGCR8, TH2LCRR, MTREX, HRAS,
TSLIG2, CTTN, STKLD1, TEX14, DNMT3B, DPP3, AL451085.1, RAB29, KLK12, CTDSP1, GTF2IRD1, FAM133B, MTHFD1, KRR1, TMEM116, EIF2B5, RBBP4, ASB8, NSD3, CSNK1G1
